# mast cell activation

Organism: Gallus gallus
Source: Gene Ontology annotations
Aspect: biological process
Evidence codes: IEA electronic annotation

The change in morphology and behavior of a mast cell resulting from exposure to a cytokine, chemokine, soluble factor, or to (at least in mammals) an antigen which the mast cell has specifically bound via IgE bound to Fc-epsilonRI receptors.

Genes annotated directly (2):
- RHOH (ras homolog family member H): involved in, IEA
- CHGA (chromogranin A): involved in, IEA

Further genes annotated to more specific terms (6):
- GRP (gastrin releasing peptide)
- CLNK (cytokine dependent hematopoietic cell linker)
- SLC18A2 (solute carrier family 18 member A2)
- GNAI1 (G protein subunit alpha i1)
- NR4A3 (nuclear receptor subfamily 4 group A member 3)
- KIT (KIT proto-oncogene, receptor tyrosine kinase)

Identifier: GO:0045576
Parent terms: is a myeloid leukocyte activation
Child terms with annotated genes: mast cell activation involved in immune response (7)
